Compound: CLEVIDIPINE
Species: Homo sapiens
Database: DGIdb

Targets (7):
- CACNA1D (calcium voltage-gated channel subunit alpha1 D): blocker; ChEMBL, TdgClinicalTrial
- CACNA1B (calcium voltage-gated channel subunit alpha1 B): TEND
- CACNA1C (calcium voltage-gated channel subunit alpha1 C): blocker; ChEMBL, TdgClinicalTrial
- CACNA1F (calcium voltage-gated channel subunit alpha1 F): blocker; ChEMBL, TdgClinicalTrial
- CACNA1S (calcium voltage-gated channel subunit alpha1 S): blocker; ChEMBL, TdgClinicalTrial
- CACNG1 (calcium voltage-gated channel auxiliary subunit gamma 1): TEND
- SLC25A20 (solute carrier family 25 member 20): TTD
